# protein heterodimerization activity

Organism: Homo sapiens
Source: Gene Ontology annotations
Aspect: molecular function
Evidence codes: IBA biological aspect of ancestor; IDA direct assay; IEA electronic annotation; IMP mutant phenotype; IPI physical interaction; ISS sequence or structural similarity; TAS traceable author statement

Binding to a nonidentical protein to form a heterodimer.

Genes annotated directly (186):
- ABCG1: enables, IPI with ABCG4 PMID:16870176
- ABCG4: enables, IPI with ABCG1 PMID:16870176; IDA PMID:27228027
- ABCG5: enables, IPI with ABCG8 PMID:16870176; IEA
- ABCG8: enables, IPI with ABCG5 PMID:16870176
- ADD1: enables, IPI with ADD2 PMID:7642559
- ADD2: enables, IPI with ADD1 PMID:7642559
- ADRA1A: enables, IDA PMID:22120526
- ADRA1B: enables, IDA PMID:22120526
- ADRA2C (adrenoceptor alpha 2C): enables, IPI with ADRA2A PMID:16605244
- ADRB1: enables, IPI with UniProtKB:P18871 PMID:12529373
- AGTR1: enables, IPI with BDKRB2 PMID:10993080
- AHR (aryl hydrocarbon receptor): enables, IDA PMID:28602820; IDA (occurs in nucleus) PMID:34521881
- AOC3: enables, IPI with AOC3 PMID:23349812
- APOA2: enables, IPI with APOD PMID:7918467; IPI with APOE PMID:8245722; IPI with APOB PMID:8245722
- APP: enables, IPI with APP PMID:18568035; IPI with APP (occurs in brain; has output ComplexPortal:CPX-1120; has output ComplexPortal:CPX-1062; has input APP) PMID:19660551
- ARNT: enables, IDA PMID:16181639; IDA (occurs in nucleus) PMID:34521881; IPI with HIF1A PMID:9079689; IPI with EPAS1 PMID:9079689; 1 more
- ARNT2: enables, IPI with HIF1A PMID:12239177; IDA PMID:24465693; ISS; IEA
- ATF3: enables, IPI with DDIT3 PMID:8622660
- ATF6: enables, IPI with CREB3L3 PMID:16469704
- AURKA (aurora kinase A): enables, IPI with GADD45A PMID:20460379
- BAK1: enables, IPI with MCL1 PMID:10837489
- BARD1: enables, IPI with BRCA1 PMID:15265711
- BAX: enables, IPI with BCL2 PMID:9111042
- BCL11A: enables, IPI with BCL11A PMID:19616629
- BCL2: enables, IPI with BAX PMID:9111042
- BDKRB2: enables, IPI with AGTR1 PMID:10993080
- BHLHA9: enables, IDA PMID:25466284
- BHLHE40: enables, IPI with UniProtKB:Q9WTL8 PMID:12397359; IPI with BHLHE41 PMID:15193144; IPI with UniProtKB:Q9WTL8 PMID:15193144; IPI with UniProtKB:Q99PV5 PMID:15560782
- BHLHE41: enables, IPI with BHLHE40 PMID:15193144; IEA
- BIRC5: enables, IDA PMID:16291752
- BMP6: enables, IDA PMID:7811286
- BUD23: enables, IDA PMID:25851604
- CD247: enables, IDA PMID:1825220
- CEACAM6: enables, IDA PMID:26483485
- CEACAM8: enables, IDA PMID:26483485
- CFHR5 (complement factor H related 5): enables, IDA PMID:23487775
- CHUK (component of inhibitor of nuclear factor kappa B kinase complex): enables, IDA PMID:23091055
- CLU: enables, TAS (has input CLU) PMID:25051234
- CREB3L3: enables, IPI with ATF6 PMID:16469704
- CYBA: enables, IPI with CYBB PMID:12042318
- CYBB: enables, IPI with CYBA PMID:12042318
- DBP: enables, IDA PMID:10073576
- DDIT3: enables, IPI with ATF3 PMID:8622660; IBA; IEA
- DGKD: enables, IDA PMID:12200442; IEA
- EPAS1: enables, IDA PMID:16181639; IPI with ARNT PMID:9079689; IEA
- ERBB2: enables, IPI with ERBB3 PMID:7556068
- ERBB3: enables, IPI with ERBB2 PMID:7556068
- EXT1: enables, IPI with EXT2 PMID:12907669
- EXT2: enables, IPI with EXT1 PMID:12907669
- FBXO7: enables, IPI with PSMF1 PMID:18495667
- FMR1: enables, IDA PMID:7489725; IEA
- FXR1: enables, IDA PMID:7489725; IEA
- FXR2: enables, IDA PMID:7489725; IEA
- FZD4: enables, IPI with FZD9 PMID:14688793
- FZD9: enables, IPI with FZD4 PMID:14688793
- GABBR2: enables, IPI with UniProtKB:Q9Z0U4 PMID:15304491
- GADD45A: enables, IPI with AURKA PMID:20460379
- GCA: enables, IPI with SRI (occurs in endothelial cell of umbilical vein) PMID:12804766
- GPHA2: enables, IDA PMID:12045258
- GPHB5: enables, IDA PMID:12045258
- GTF2A1: enables, IPI with GTF2A2 PMID:8626665
- GTF2A2: enables, IPI with GTF2A1 PMID:8626665
- HEXA: enables, IDA PMID:6230359
- HIF1A: enables, IPI with ARNT2 PMID:12239177; IPI with ARNT PMID:9079689; IEA
- HIP1: enables, IPI with UniProtKB:Q9JKY5 PMID:15533940
- HLF: enables, IDA PMID:10073576
- HNF1A: enables, IDA PMID:12530534
- HSF1: enables, IDA PMID:9222587
- IKBKB: enables, IDA PMID:23091055
- IKBKG: enables, IDA PMID:23091055
- IKZF3: enables, IDA PMID:34155405
- IL12A: enables, IPI with IL12B PMID:11023671; IPI with UniProtKB:P68220 PMID:11023671; IPI with IL12B PMID:1674604
- IL12B (interleukin 12B): enables, IPI with UniProtKB:E7ENE1 PMID:11023671; IPI with UniProtKB:E9PGR3 PMID:11023671; IPI with IL12A PMID:11023671; IPI with UniProtKB:Q9TU27 PMID:11023671; 1 more
- IRAK1: enables, IPI with IRAK2 PMID:10383454; IPI with IRAK3 PMID:10383454
- IRAK2: enables, IPI with IRAK1 PMID:10383454; IPI with IRAK3 PMID:10383454
- IRAK3: enables, IPI with IRAK2 PMID:10383454; IPI with IRAK1 PMID:10383454
- ITGA3: enables, IDA PMID:10455171
- ITGB1: enables, IDA PMID:10455171
- KATNA1 (katanin catalytic subunit A1): enables, IPI with KATNB1 PMID:10751153
- KATNB1: enables, IPI with KATNA1 PMID:10751153
- KCNK1: enables, IDA PMID:23169818; ISS; IEA
- KCNK12: enables, IDA PMID:25148687
- KCNK13: enables, IDA PMID:25148687
- KCNK16: enables, IDA PMID:36063992
- KCNK17 (potassium two pore domain channel subfamily K member 17): enables, IDA PMID:36063992
- KCNK3: enables, IDA PMID:23169818; IEA
- KCNK5: enables, IDA PMID:36063992
- KCNK9: enables, IDA PMID:23169818; IEA
- KRT1: enables, IDA PMID:27595935
- KRT10: enables, IDA PMID:27595935
- KRT25: enables, IDA PMID:26902920; IMP PMID:28899683
- LSM5: enables, IDA PMID:12515382
- LSM6: enables, IDA PMID:12515382
- MCL1: enables, IPI with TP53 PMID:10837489; IPI with BAK1 PMID:10837489
- MEF2A: enables, IPI with UniProtKB:Q63943 PMID:9858528
- MEF2C: enables, IPI with UniProtKB:Q63943 PMID:9858528
- METTL3: enables, IPI with METTL14 PMID:27281194; IDA PMID:27373337
- MICU1: enables, IPI with MICU2 PMID:24560927; IPI with MICU2 PMID:26387864; IPI with MICU2 PMID:28615291; IPI with MICU3 PMID:29725115; 4 more
- MICU2: enables, IPI with MICU1 PMID:24560927; IPI with MICU1 PMID:26387864; IPI with MICU1 PMID:30699349; IPI with MICU1 PMID:32148862; 2 more
- MICU3: enables, IPI with MICU1 PMID:29725115; IEA
- MIGA1: enables, IDA PMID:26711011
- MIGA2: enables, IDA PMID:26711011
- MLX: enables, IPI with MLXIPL PMID:11230181
- MLXIPL: enables, IPI with MLX PMID:11230181
- MTTP (microsomal triglyceride transfer protein): enables, IDA PMID:23475612
- NAE1: enables, IPI with UBA3 PMID:12740388
- NEUROD1 (neuronal differentiation 1): enables, IPI with TCF3 PMID:10545951; IDA PMID:14752053
- NFE2L1: enables, IPI with MAFG PMID:8932385; IPI with MAFK PMID:8932385; IPI with MAFF PMID:8932385; IPI with MAFG PMID:9421508
- NOLC1: enables, IPI with TCOF1 PMID:26399832
- NPAS4: enables, IDA PMID:24465693; IEA
- P4HB: enables, IDA PMID:23475612
- PAFAH1B3: enables, IDA PMID:10542206
- PDCD6: enables, IPI with PEF1 PMID:11278427
- PDGFA: enables, IPI with PDGFB PMID:7073684
- PDGFB: enables, IPI with PDGFA PMID:7073684
- PEF1: enables, IPI with ALG2 PMID:11278427
- PGLYRP3: enables, IPI with PGLYRP4 PMID:16354652
- PGLYRP4: enables, IPI with PGLYRP3 PMID:16354652
- PHB1: enables, IPI with PHB2 PMID:28017329
- PHB2: enables, IPI with PHB1 PMID:28017329
- PML: enables, IDA PMID:7935403
- PPP2CA: enables, IPI with PPP2R1A PMID:9847399
- PPP2R1A: enables, IPI with PPP2CA PMID:9847399
- PRMT5: enables, IDA PMID:18495660
- PSMF1: enables, IPI with FBXO7 PMID:18495667
- QTRT2: enables, IDA PMID:20354154
- RALGAPA1: enables, IPI with RALGAPB PMID:19520869
- RALGAPB: enables, IPI with RALGAPA1 PMID:19520869; ISS
- RAN: enables, IPI with RCC1 PMID:11336674
- RCC1: enables, IPI with RAN PMID:11336674
- ROPN1B: enables, IPI with UniProtKB:P75969 PMID:11278869
- RRAGA: enables, IPI with RRAGC PMID:11073942; IPI with RRAGC PMID:14660641
- RRAGC: enables, IPI with RRAGA PMID:11073942; IEA
- RRAGD: enables, IPI with RRAGA PMID:11073942; IEA
- RUNX1: enables, IDA PMID:8413232
- SAE1 (SUMO1 activating enzyme subunit 1): enables, IPI with UBA2 PMID:20164921
- SDCBP: enables, IPI with SDCBP2 PMID:11152476; IEA
- SDCBP2: enables, IPI with SDCBP PMID:11152476; IEA
- SEPHS1: enables, IDA PMID:20471958
- SLC3A1: enables, IDA PMID:32494597
- SLC3A2: enables, IDA PMID:33298890; IEA
- SLC51B: enables, IEA; ISS
- SLC7A8: enables, IDA PMID:33298890
- SLC7A9: enables, IDA PMID:32494597
- SMC1A: enables, IPI with SMC3 PMID:11590136
- SMC3: enables, IPI with SMC1A PMID:11590136
- SNX1: enables, IPI with SNX2 PMID:11102511
- SNX2: enables, IPI with SNX1 PMID:11102511
- SRGAP2C: enables, IPI with SRGAP2 PMID:22559944
- SRI: enables, IPI with GCA (occurs in endothelial cell of umbilical vein) PMID:12804766
- SUPT4H1 (SPT4 homolog, DSIF elongation factor subunit): enables, IPI with SUPT5H PMID:9450929
- SUPT5H: enables, IPI with SUPT4H1 PMID:9450929
- TAF1: enables, IPI with TAF7 (positively regulates cell population proliferation) PMID:25412659
- TAF7: enables, IPI with TAF1 (positively regulates cell population proliferation) PMID:25412659
- TCF3 (transcription factor 3): enables, IPI with NEUROD1 PMID:10545951; IDA PMID:14752053
- TCOF1: enables, IPI with NOLC1 PMID:26399832
- TFAP2B: enables, IPI with TFAP2B PMID:11505339
- TLR4: enables, IPI with TLR6 PMID:20037584
- TLR6: enables, IPI with TLR4 PMID:20037584
- TOP2A: enables, IPI with TOP2B PMID:10473615
- TP53 (tumor protein p53): enables, IPI with MCL1 PMID:10837489
- TRMT112: enables, IDA PMID:25851604; IEA
- TUBB2B: enables, IDA PMID:23001566; IDA PMID:26732629; IDA PMID:28013290
- UBA2: enables, IPI with SAE1 PMID:20164921
- UBA3: enables, IPI with NAE1 PMID:12740388
- UGT1A1: enables, IPI with UGT1A9 PMID:20610558; IPI with UGT1A6 PMID:20610558; IPI with UGT1A1 PMID:20610558; IPI with UGT1A4 PMID:20610558; 4 more
- UGT1A10: enables, IPI with UGT1A9 PMID:20610558; IPI with UGT1A6 PMID:20610558; IPI with UGT1A1 PMID:20610558; IPI with UGT1A4 PMID:20610558; 5 more
- UGT1A3: enables, IPI with UGT1A9 PMID:20610558; IPI with UGT1A6 PMID:20610558; IPI with UGT1A1 PMID:20610558; IPI with UGT1A4 PMID:20610558; 4 more
- UGT1A4: enables, IPI with UGT1A9 PMID:20610558; IPI with UGT1A6 PMID:20610558; IPI with UGT1A1 PMID:20610558; IPI with UGT1A4 PMID:20610558; 4 more
- UGT1A6: enables, IPI with UGT1A9 PMID:20610558; IPI with UGT1A6 PMID:20610558; IPI with UGT1A1 PMID:20610558; IPI with UGT1A4 PMID:20610558; 5 more
- UGT1A7: enables, IPI with UGT1A9 PMID:20610558; IPI with UGT1A6 PMID:20610558; IPI with UGT1A1 PMID:20610558; IPI with UGT1A4 PMID:20610558; 5 more
- UGT1A8: enables, IPI with UGT1A9 PMID:20610558; IPI with UGT1A6 PMID:20610558; IPI with UGT1A1 PMID:20610558; IPI with UGT1A4 PMID:20610558; 5 more
- UGT1A9: enables, IPI with UGT1A9 PMID:20610558; IPI with UGT1A6 PMID:20610558; IPI with UGT1A1 PMID:20610558; IPI with UGT1A4 PMID:20610558; 5 more
- USF1: enables, IPI with USF2 PMID:8576131
- USF2: enables, IPI with USF1 PMID:8576131
- VAPA: enables, IPI with VAPB PMID:16227268; IPI with VAPB PMID:9920726
- VAPB: enables, IPI with VAPA PMID:16227268; IPI with VAPA PMID:9920726
- XBP1: enables, IDA PMID:1903538
- YWHAE: enables, IPI with YWHAH PMID:11953308
- YWHAH (tyrosine 3-monooxygenase/tryptophan 5-monooxygenase activation protein eta): enables, IPI with YWHAE PMID:11953308
- ZBTB1 (zinc finger and BTB domain containing 1): enables, IDA PMID:22753936
- ZHX1: enables, IDA PMID:12659632; IDA PMID:12741956
- ZHX2: enables, IDA PMID:12741956
- ZHX3: enables, IDA PMID:12659632
- ZNF396: enables, IPI with ZNF396 PMID:12801647
- ZNF397: enables, IPI with ZNF397 PMID:12801647

Genes annotated directly: enables, IEA (124):
- H2AC18 (H2A clustered histone 18)
- TAF3 (TATA-box binding protein associated factor 3)
- H2AX (H2A.X variant histone)
- MAPK6 (mitogen-activated protein kinase 6)
- TAF11L13 (TATA-box binding protein associated factor 11 like 13)
- TAF11L7 (TATA-box binding protein associated factor 11 like 7)
- TAF4B (TATA-box binding protein associated factor 4b)
- SYT5 (synaptotagmin 5)
- CEBPB (CCAAT enhancer binding protein beta)
- H2AZ1 (H2A.Z variant histone 1)
- H2BC12 (H2B clustered histone 12)
- H2BC9 (H2B clustered histone 9)
- TAF9 (TATA-box binding protein associated factor 9)
- TAF11 (TATA-box binding protein associated factor 11)
- H2AJ (H2A.J histone)
- H2BC21 (H2B clustered histone 21)
- H2BC17 (H2B clustered histone 17)
- H2BC20P (H2B clustered histone 20, pseudogene)
- H2BC15 (H2B clustered histone 15)
- SOS1 (SOS Ras/Rac guanine nucleotide exchange factor 1)
- H2BK1 (H2B.K variant histone 1)
- TAF11L5 (TATA-box binding protein associated factor 11 like 5)
- H2BN1 (H2B.N variant histone 1)
- TUBA1A (tubulin alpha 1a)
- TAF9B (TATA-box binding protein associated factor 9b)
- H2AZ2 (H2A.Z variant histone 2)
- H2AP (H2A.P histone)
- POLE4 (DNA polymerase epsilon 4, accessory subunit)
- MACROH2A1 (macroH2A.1 histone)
- TAF6L (TATA-box binding protein associated factor 6 like)
- H2BW2 (H2B.W histone 2)
- H3-5 (H3.5 histone)
- MAPK4 (mitogen-activated protein kinase 4)
- NFYB (nuclear transcription factor Y subunit beta)
- H2AC7 (H2A clustered histone 7)
- PIK3R2 (phosphoinositide-3-kinase regulatory subunit 2)
- H4C7 (H4 clustered histone 7)
- SYT10 (synaptotagmin 10)
- TAF11L10 (TATA-box binding protein associated factor 11 like 10)
- JAM3 (junctional adhesion molecule 3)
- ADORA1 (adenosine A1 receptor)
- CENPS (centromere protein S)
- IL17A (interleukin 17A)
- GUCY2D (guanylate cyclase 2D, retinal)
- H2BC3 (H2B clustered histone 3)
- H2AC4 (H2A clustered histone 4)
- H2BC12L (H2B clustered histone 12 like)
- H2BC1 (H2B clustered histone 1)
- SOS2 (SOS Ras/Rho guanine nucleotide exchange factor 2)
- MACROH2A2 (macroH2A.2 histone)
- TAF12 (TATA-box binding protein associated factor 12)
- H3-7 (H3.7 histone (putative))
- H2BC13 (H2B clustered histone 13)
- H2AC12 (H2A clustered histone 12)
- GUCY2F (guanylate cyclase 2F, retinal)
- H2AL3 (H2A.L variant histone 3)
- CENPW (centromere protein W)
- CEBPA (CCAAT enhancer binding protein alpha)
- H2AC14 (H2A clustered histone 14)
- H2AC21 (H2A clustered histone 21)
- H2AB2 (H2A.B variant histone 2)
- TAF11L14 (TATA-box binding protein associated factor 11 like 14)
- H2AB1 (H2A.B variant histone 1)
- TAF11L8 (TATA-box binding protein associated factor 11 like 8)
- H2BW1 (H2B.W histone 1)
- SLC51A (solute carrier family 51 member A)
- H4C1 (H4 clustered histone 1)
- DRAP1 (DR1 associated protein 1)
- H3Y2 (H3.Y histone 2)
- PIK3R1 (phosphoinositide-3-kinase regulatory subunit 1)
- H3C13 (H3 clustered histone 13)
- TAF11L4 (TATA-box binding protein associated factor 11 like 4)
- H2BC5 (H2B clustered histone 5)
- H3-3A (H3.3 histone A)
- CAV1 (caveolin 1)
- TAF11L12 (TATA-box binding protein associated factor 11 like 12)
- TAF4 (TATA-box binding protein associated factor 4)
- H2BC18 (H2B clustered histone 18)
- CHRAC1 (chromatin accessibility complex subunit 1)
- H2AL1Q (H2A.L variant histone 1Q)
- ATP1B1 (ATPase Na+/K+ transporting subunit beta 1)
- ABTB2 (ankyrin repeat and BTB domain containing 2)
- SUPT7L (SPT7 like, STAGA complex subunit gamma)
- TAF11L2 (TATA-box binding protein associated factor 11 like 2)
- TAF11L11 (TATA-box binding protein associated factor 11 like 11)
- H3C1 (H3 clustered histone 1)
- GCLM (glutamate-cysteine ligase modifier subunit)
- H2AC11 (H2A clustered histone 11)
- ATF2 (activating transcription factor 2)
- TAF6 (TATA-box binding protein associated factor 6)
- H2BC11 (H2B clustered histone 11)
- CAV2 (caveolin 2)
- H3-4 (H3.4 histone, cluster member)
- TFEB (transcription factor EB)
- TAF13 (TATA-box binding protein associated factor 13)
- H2BC19P (H2B clustered histone 19, pseudogene)
- H2AC25 (H2A clustered histone 25)
- TAF8 (TATA-box binding protein associated factor 8)
- IL17F (interleukin 17F)
- TAF11L9 (TATA-box binding protein associated factor 11 like 9)
- TAF11L3 (TATA-box binding protein associated factor 11 like 3)
- H2AC1 (H2A clustered histone 1)
- H2BC14 (H2B clustered histone 14)
- P2RY1 (purinergic receptor P2Y1)
- H2AC6 (H2A clustered histone 6)
- SIM2 (SIM bHLH transcription factor 2)
- GABBR1 (gamma-aminobutyric acid type B receptor subunit 1)
- DR1 (down-regulator of transcription 1)
- NFYC (nuclear transcription factor Y subunit gamma)
- POLE3 (DNA polymerase epsilon 3, accessory subunit)
- H2BC10 (H2B clustered histone 10)
- TAF11L6 (TATA-box binding protein associated factor 11 like 6)
- CENPA (centromere protein A)
- ATP1A2 (ATPase Na+/K+ transporting subunit alpha 2)
- H2AC20 (H2A clustered histone 20)
- H3Y1 (H3.Y histone 1)
- CENPT (centromere protein T)
- H2BC26 (H2B clustered histone 26)
- SUPT3H (SPT3 homolog, SAGA and STAGA complex component)
- SYT1 (synaptotagmin 1)
- ABTB3 (ankyrin repeat and BTB domain containing 3)
- HIP1R (huntingtin interacting protein 1 related)
- LINC02218 (long independently transcribed non-coding RNA 2218)
- JDP2 (Jun dimerization protein 2)

Genes annotated directly: enables, ISS (16):
- ADCY8 (adenylate cyclase 8)
- BOK (BCL2 family apoptosis regulator BOK)
- KCNB2 (potassium voltage-gated channel subfamily B member 2)
- KCNK2 (potassium two pore domain channel subfamily K member 2)
- NPAS3 (neuronal PAS domain protein 3)
- NR4A1 (nuclear receptor subfamily 4 group A member 1)
- PAFAH1B1 (platelet activating factor acetylhydrolase 1b regulatory subunit 1)
- PAFAH1B2 (platelet activating factor acetylhydrolase 1b catalytic subunit 2)
- RALGAPA2 (Ral GTPase activating protein catalytic subunit alpha 2)
- SOHLH1 (spermatogenesis and oogenesis specific basic helix-loop-helix 1)
- SOHLH2 (spermatogenesis and oogenesis specific basic helix-loop-helix 2)
- TENM1 (teneurin transmembrane protein 1)
- TENM2 (teneurin transmembrane protein 2)
- TENM3 (teneurin transmembrane protein 3)
- TPM1 (tropomyosin 1)
- TPM4 (tropomyosin 4)

Genes annotated directly: enables, ISS; IEA (10):
NEUROD2, SIM1, NPAS1, ATF4, KCNB1, TCF4, ABCD2, TPM2, DUOX1, NR4A2

Identifier: GO:0046982
Parent terms: is a protein dimerization activity
